Organism: Mus musculus
Source: DoRothEA, low-confidence levels D and E
Confidence scale: A (highest, curated) to E (lowest, predicted from motifs or co-expression)

Confidence E, positive mode of regulation (1014):
Mtmr7, Kmt5c, Scrn2, Cpt1b, Aptx, Robo3, Hsph1, Acbd4, Iqschfp, Ttc39a, Zfp688, Or2a14, Slc45a4, Ptpn11, Dram2, Pomt1, Or11l3, Hspb1, Pagr1b, Chuk, Trf, Il18bp, Cfd, Myo15b, Matcap1,
Ypel4, Fbf1, Pramel48, Selenbp1, Ssbp1, Pcbp4, Nop53, Abhd1, Alpk2, Gng7, Prr36, Dync1i2, Fgf17, Cd83, Garnl3, Kat2a, Atp2c1, Cacna1a, Uchl1, Cops7b, Rnf40, Efcab12, Cplx1, Capn3, Bag2,
Ap1g2, Cbx3, Acacb, Mefv, Rtn1, Ears2, Agbl2, Ncf4, Uqcc1, Dcst2, Lhx9, Nol3, BC080695, Cracr2b, Papln, Pgam5, Krt8, Sec31b, Phf1, Zfp46, Gnb1, Fcsk, Saxo4, Ccer2, Fam193b,
Shmt2, Misp3, Zdhhc18, Hdac6, Myh7b, Fam229a, Bcl7c, Acot7, Mrpl38, Ino80b, Dtx3, Ankk1, Taf7l, Rhpn1, Actr3b, Trex1, Stk24, Pagr1a, Csad, Serbp1, Glrx3, Stk36, Doc2a, C87499, Cc2d1a,
Slc22a17, Ntf5, Dppa5a, Ajm1, Pramel12, Sympk, Yars1, Mob4, S100a10, Hif1a, Apobec4, Dtx4, Lrrc75b, Map3k12, Sgms1, Taf7l2, Slc25a37, Prrt1, Odad1, Atp11b, Bivm, Brf1, Mrpl3, Uckl1, Trp53rka,
Acap3, Senp1, Iqcj, Kdm5a, Kntc1, Ssty1, Selenbp2, Tns2, Chmp4b, Mus81, Tle2, Sdr39u1, Amt, Mprip, Rnaset2a, Tmem91, Ubr4, Iqsec2, Atp6v1b1, Slc28a1, Idua, F8, Lingo3, Parp10, Ap4m1,
Ttll3, Ankrd24, Rbm6, Fsbp, Fh1, Clec4a4, Kifbp, Cenpt, Slc7a1, Il11ra2, Hypk, Ifi205, Npdc1, Psmc1, Pyroxd2, Banf2, Tgfbr3, Cldnd2, Gtf2ird2, Zbtb7c, Sharpin, 6820408C15Rik, Ager, Hdac10, Fam107b,
Cap1, Smpd3, Zfp444, Wdr27, Rnf208, Fam3a, Cyp51, Ppm1n, Irf4, Psme3, Nrbp2, Ccs, Oog1, Slc27a1, Pramel5, Clasrp, Dmrtb1, Mpnd, Rce1, Tmem219, Slc25a34, Dnajb5, Daglb, Izumo4, Nras,
Itgam, Ces4a, Kdm2a, Ier5, E4f1, Apbb3, Abhd3, Bco2, Neil1, Ccdc78, Arhgef1, Abca7, Mapk8ip3, Dnajc4, Saraf, Hnrnpk, Rogdi, Sh2b1, Wdr59, Tmem95, Aimp2, Ccdc159, Caln1, Col6a1, Nicn1,
C1qtnf6, Ctbp1, 4930562C15Rik, Arhgap33, Eif2b5, Ncoa5, Tspan32, Ptdss2, Tnfrsf1b, Haus5, Glp1r, Pck1, Dclk3, Zglp1, Scx, Nbl1, Numbl, Snap23, Parp4, Slc38a10, Psmd7, Rgs6, Gramd2a, Mta1, Bglap,
Serpinh1, Gpr179, Isyna1, Hivep3, Cdk5rap3, Pla2g12b, Tfap2e, Pdzd2, Pramel15, Npr3, Sigirr, Pidd1, Aspa, Il17rc, Nlrp1b, Atp2b3, Rhbdd3, Lcn12, Slc26a11, Ring1, Cct2, Asic3, Wdfy4, U2af1l4, Ccdc74a,
Naxd, Stx12, Mrps6, Egfl7, Cul1, Dazl, Tex29, Morf4l2, Ctsf, Rora, Cfc1, Gmppa, Uap1l1, Morf4l1, Sh3glb2, Vwa5b2, Il11ra1, Acd, Hoxa3, Abhd14a, Slc17a7, Rsrp1, Opa1, Spag8, Baiap3,
Ube2f, Ftcd, Kat8, Hspb2, Ssty2, Xrcc6, Atg16l2, Baiap2, Map1lc3a, Loxhd1, Daam2, Ptch2, Serpinb8, Repin1, Afmid, 2310057J18Rik, Atp8b4, Nlrp3, 3110040N11Rik, Tubgcp6, Ddx4, Atg4b, Katnal2, Cib1, Zdhhc11,
Pramel11, Ano9, Zfp385c, Dhx8, Depdc5, Palld, Fktn, Zfp839, Actr2, Adora3, Trp53rkb, Ceacam20, Cdk9, Pogz, Tmem178, Ino80e, Ccdc180, Gas6, Ccdc125, Ywhaq, Hspd1, Entpd2, Cecr2, Taf1c, Ctnna1,
Csnk1a1, Or6b3, Pou6f1, Myoz3, Or6c217, Nlrp1a, Stag2, Clcn7, Fcgrt, Ankrd9, Rdh16f2, Tbkbp1, Mknk1, Zfp764, Sptbn4, Snrnp70, Rgl2, Kcnh2, Srrm3, Lcn6, Cdk10, Ephx2, Ccdc47, Pramel4, Cep128,
Crhr2, Ltbp3, Tbx6, Mrpl55, Klhl35, Pramel7, Qtrt1, Nomo1, Vwc2l, Prss55, Mapk12, Oog4, Enpp6, Afg3l2, Pecam1, Pde4c, Boll, Ap3b1, Or6b2b, Zfp141, Clec4a2, Pla2g4b, Pnisr, Atp6ap1l, D2hgdh,
Rdh7, Trdmt1, Prrg3, Zdhhc8, Pla2g6, 2310033P09Rik, Rbm5, Zfp462, Atg3, Nfatc3, Strap, Mllt6, Atp1b2, Mrpl41, Lrrc7, Myo6, Dbp, Eif4a2, Rdh9, Dock10, Ralgds, Lpcat4, Hnrnpr, Haghl, Noct,
Mrpl48, Fbxl8, Tmem120b, Aspscr1, Ccdc146, Clec4a3, Nars1, Map4k4, Rasa4, Dusp10, Rab24, Lcp1, Spin2d, Hnrnpa2b1, Mettl25b, Grtp1, Gbe1, H2-Q5, Tspan10, Epcip, Dnase1l2, Gamt, Vxn, Abca3, Eif2d,
Bcorl1, Sh3glb1, Prrt2, Irf3, Msantd1, Plekhg5, Chkb, C87977, Emc3, Ltc4s, Ckap5, Adck5, Arhgdig, Ppox, Ube3c, Shroom1, Acin1, Dhps, G2e3, Phpt1, Ccdc120, Crygc, Klhl3, Ldlrad4, Anks3,
Lmntd2, Rbm47, Anapc2, Clk3, Trp53i13, Sync, Ing5, Smu1, Spata20, Dpep2, Trappc3l, Pnpla7, Ociad1, Yes1, Prr14, Mcmbp, Mlxipl, Nr1h3, Adgrl2, Stx16, Cpe, Brat1, Cntn1, Vamp1, Cyhr1,
Prlr, H2-T13, Pramel52-ps, Nfatc4, Stip1, Flywch1, Xrcc5, Fbxo24, B020011L13Rik, Ercc5, Nme3, Osbpl8, Pacs2, Xpo1, Timm21, Nckipsd, Osbpl7, Ift172, Zfp358, Tnni3k, Mat2a, Sned1, Dock6, Tmem145, Arpc2,
Mettl23, Fkbp8, Serinc4, Mamdc4, Osbpl3, Spaca3, Pramel17, Myo15a, Rnf207, Parp12, Cntrl, Trmt2a, Rimbp2, Dgcr6, Glis3, Sin3b, Armh1, Sema6c, Rex1bd, Napsa, Pld6, Rhbdl1, Mrc1, Sat2, D5Ertd579e,
Mapre1, Hexd, Smim12, Fhip2b, Fpgt, Ankrd12, Ndufv2, Phf8, Scgb1c1, Nmnat2, Hsd17b14, Hsp90aa1, Kifc2, Ca11, Phf23, Vkorc1, Mroh1, Capn10, Echdc2, Pjvk, Noxa1, Rad51, Eno3, Bglap3, Pramel6,
Srl, Gprc5b, Rapgef3, Nop58, Ccnl2, Hacd4, Gdpd5, Or2a54, Tmem74b, Tnfrsf14, Slc16a8, Gna12, Rdh19, Clec4b2, Pwp1, Adam11, Psmd1, Zfp280d, Tnk2, Grk1, Arcn1, Foxj1, Stk25, Ddx21, Msantd2,
Dsg1c, Dscaml1, Gulp1, Lyve1, Pramel16, Wdr64, Dut, Emsy, Fcrl1, Agt, Upk1a, Csnk2a1, Fhit, Ezh1, Tmem63a, Ssbp4, Camkk2, Pan2, Pola2, Nsun6, Trpm4, Als2cl, Ppp1r3e, Vstm2a, Ninl,
Plcb4, Lcn10, Jak3, Epor, Gli2, Clu, Crocc, Or52n5, Srrm2, Uspl1, Dlg4, Tmem143, Ccdc154, Hid1, Ppp1r37, Ifi204, Trim45, Crtc1, Nprl2, Hmgn3, Baiap2l2, Prss45, Dnaja1, Or2a56, A930018P22Rik,
Tbc1d17, Cfap70, Rac1, Paxx, Rgs11, Slc67a1, Zfp13, Rbm33, Tcf12, Tnfrsf25, Vps8, Wdr86, Slc25a29, Lonp1, Adgrb1, Hspa4, Tmigd3, Slc27a3, Rdh16, G3bp1, Ano4, Kctd19, Hspa8, Pde11a, Cab39,
Ccdc24, Ndrg2, Nphs1, Pfkp, Epcam, Hmox1, Twist2, Cdv3, Pemt, D630003M21Rik, Xpnpep3, Luc7l, Zfp523, Mib2, Ddx1, Larp1b, Lrrd1, Slc75a1, Npepl1, Tectb, Arglu1, Rasgef1c, Mutyh, Taz, Tcea2,
Irf8, Cep295, Ltbp4, Akt2, Telo2, Ankrd10, Tmem175, Map2, Slc9a3, Snrpn, Ccny, Sbf2, Ssh3, Recql5, Mier2, Lrrc36, Lrsam1, Oog3, Macrod1, Pgap2, Art3, Usp21, Wdr6, Duox1, Dgke,
Slc25a42, Sgsm2, Rnaset2b, Or6b2, Obscn, Dnase2b, Pde6c, Pnma8a, Cmip, Dgat1, Hpx, C130073F10Rik, Klc4, Casr, Morc4, Nr2f2, Pcdh15, Ibtk, Cd164l2, Map4k2, Clp1, Smo, Dph7, Limch1, Kifc3,
Tbcd, Abtb1, Ntn5, Ddx39b, Lhx8, Cyp2r1, Mga, Safb2, Hhat, Stkld1, Lig1, Or6c70, Rfng, Commd3, Trit1, Shfl, Thsd4, Cyb5r3, Rbck1, Ypel3, Ints11, Ggt7, Atf6, Gda, Rhoa,
Gucy2f, Sppl2b, Acadvl, Jsrp1, Rxrb, Tspoap1, Ppp2r2a, Adam33, Mesp1, Ifi211, Abcd4, Cdk18, Jmjd6, Aaas, BC051142, Ggt1, Clec4b1, Plekhn1, Gdpd3, Gstm7, Srpra, Spin2g, Efhc1, Pramel55, Brsk1,
Rnaseh1, Rpp21, Cxxc1, Vegfb, Nfu1, Nfkbid, Nxt2, Dnah17, Haao, Schip1, Rnase10, Pramel39-ps, Cfap91, Cyp19a1, Sgsm3, Zfp719, Dph1, Gfm1, Rnf6, Cryz, Mzf1, Evl, Ptpn3, Pcsk4, Dnajb6,
Iqsec3, Prickle4, Igsf8, 4933424G06Rik, Eepd1, Vcp, Hikeshi, Gpt, Rbbp9, Acsbg2, Faah, Slc27a5, Srsf5, Spin2e, Cdc123, 1700028K03Rik, Bcam, Plk2, Tmem240, Leap2, Wbp1, Whrn, Catsperh, Lrrn2, Tcea3,
Tmub2, Spin2f, Mettl21a, Smarcd3, Taf5l, Ppp2r2c, Orc5, Uvssa, Zfp386, Mndal, Cyp27a1, Ptov1, Cfap298, Pramel1, Marchf7, Dxo, Tnrc6c, Ruvbl1, Actr3, Inpp5e, Dsg1b, Oog2, Golm1, Tex2, Casp9,
Cpeb1, Dennd6b, Smad3, Fn3k, Glt6d1, Lcat, Ankzf1, Frmd8, Aco2, Pced1a, Mapk15, Slc35e2, Slc5a3, P4htm, Naaladl2, Kpnb1, Stap2, Mknk2, Zfp764l1, Kif26b, Kpna2, Stard10, Plaa, Taok3, Mst1,
Pdia2, Pramel14, Slc16a11, Pias2, Serhl, Tmem42, Tshz2, Cdkl1, Tpcn1, C1qc, Cdc37, Il31, Bglap2, Frmd4b, Rhot2, Hemk1, Chadl, Mroh7, Rdh16f1, Rccd1, Hat1, Cct4, Itga2b, Thbs3, Slc39a5,
Kcnd1, Engase, Zfp511, Prkrip1, Gabbr1, Tm2d3, Ankrd23, Slc25a27, Ywhab, Gnb3, Hyi, Leng8, Qprt, Aagab, Ankrd45, Ubfd1, Def8, Adamts13, Slc5a2, Mdh1b, Tubg2, Gnptg, Col4a5, Slc6a7, Poll,
Dhx58, Prss53, Fzr1, Dpp7, Galt, Nrap, Phf5a, Ctsz, Zscan18, Cldn5, Ache, Mib1, Hpn, Yjefn3, Cchcr1, Rdh1, Prss50, Fbxo15, Azin2, Cdc42, BC061212, Pramel13, Trank1, Trim7, Zc3h11d,
C87414, Ppp2r3d, Nisch, Slc4a3, Stk33, Ptpa, Hsbp1l1, Trrap, Dsg1a, Eif4h, Prkce, Ghdc, Tra2b, Mettl26, Pcsk9, Mrnip, Mmp11, Mycbpap, Tmem8b, Cryab, N4bp2l1, Ucn, Ndfip2, Tektip1, Or13d1,
Rab31, Zfp692, Bricd5, Lrrc73, Spdef, Card11, Rnf212, Crk, Stpg3, Apob, Cdk11b, Rad23b, Tsks, Ccl20

Transcription factor: Hsf4 (heat shock transcription factor 4)
